Gene set: CRX (human)
Species: Homo sapiens
Database: Enrichr library TRANSFAC and JASPAR PWMs
Set type: genes with a predicted binding motif of a transcription factor near the promoter
Resource: http://jaspar.genereg.net/html/DOWNLOAD/

Genes (1361):
SEPTIN1, SEPTIN14, AAAS, ABCC10, ABHD12, ABHD16A, ABHD16B, ABHD17A, ABHD4, ABR, ABRAXAS2, ACACA, ACAT1, ACBD4, ACER1, ACOT6, ACP3, ACRBP, ACSBG2, ACTN4, ACVR1C, ADA2, ADAM10, ADAM33, ADAMTS13,
ADCK1, ADD3, ADSL, AFAP1, AFM, AGFG2, AHCY, AK2, AKAP14, AKR1A1, ALDH2, ALDH7A1, ALDOA, ALYREF, AMBRA1, AMHR2, AMZ2, ANAPC16, ANGEL2, ANKLE1, ANKRD24, ANKRD30B, ANKRD33, ANKRD34A, ANKRD52,
ANKRD54, ANKRD6, ANP32E, AP1B1, AP2S1, AP3D1, APH1A, APOBEC1, APOM, AQR, ARAP2, ARHGAP33, ARHGEF1, ARHGEF15, ARHGEF18, ARID3B, ARIH2, ARL17A, ARL17B, ARL2BP, ARL8B, ARL9, ARMC1, ARMS2, ARNT,
ARSL, ASB16, ASB6, ASB9, ASGR1, ASL, ASMT, ATAD3C, ATIC, ATL3, ATP13A1, ATP1B2, ATP5F1B, ATP5F1D, ATP5IF1, ATP5MC1, ATP5MF, ATP5MF-PTCD1, ATP5MGL, ATP5MJ, ATP6V0A2, ATP6V1G1, ATP8A2, ATXN2, ATXN3,
AUH, AURKAIP1, AXDND1, AXL, AZGP1, B3GALNT2, B3GAT3, B3GNT4, B3GNT8, B4GALT3, BAG6, BAIAP2L1, BAK1, BAX, BAZ1A, BAZ1B, BBC3, BCAR1, BCAT2, BCKDK, BCL2L13, BCL7B, BCS1L, BDH1, BDP1,
BECN1, BEST3, BEX3, BLOC1S1, BLOC1S3, BMERB1, BORCS7, BRDT, BRF1, BRK1, BSG, C11ORF48, C11orf86, C15orf61, C16orf46, C16orf54, C16orf82, C17orf78, C19orf25, C19orf33, C19orf44, C19orf53, C1GALT1C1, C1orf115, C1orf216,
C20orf173, C5AR2, C5orf24, C6orf132, C8orf76, CA11, CA5A, CAB39, CABP1, CACTIN, CALR3, CAMKK2, CAMLG, CAMSAP3, CAPG, CAPN1, CAPN12, CAPS, CAPZB, CARHSP1, CARNMT1, CARS1, CASC3, CASP10, CASP8AP2,
CATSPERG, CBFA2T2, CBLC, CBR3, CBX5, CBY1, CCDC17, CCDC62, CCDC9, CCL26, CCNC, CCND3, CCNQP1, CCT4, CCT6A, CD14, CD160, CD52, CD70, CD79A, CDC42EP2, CDIP1, CDK11A, CDK11B, CDK12,
CDK2AP1, CDKL3, CDS2, CDT1, CEACAM19, CELA1, CELA3A, CELA3B, CELF5, CELF6, CENPA, CENPH, CENPV, CEP20, CEP78, CEP89, CERS2, CERS5, CFAP96, CFLAR, CFP, CGAS, CHADL, CHD8, CHID1,
CHLSN, CHMP4B, CHRNA6, CHST12, CIZ1, CKLF, CKLF-CMTM1, CLASRP, CLDND2, CLEC17A, CLEC4C, CLK1, CLK2, CLNS1A, CLPB, CLPP, CMTR2, CNN2, CNNM1, CNNM3, CNPY3, COASY, COG7, COLGALT1, COMMD7,
COMTD1, COQ10A, COQ3, COQ4, COQ6, CORO7, CORO7-PAM16, COX20, COX5A, COX6A1, COX6B1, COX6B2, CPNE1, CPPED1, CPSF2, CPSF7, CRB3, CRCP, CRK, CRLF3, CSKMT, CSTB, CSTPP1, CT45A3, CT45A5,
CTDSPL2, CTPS2, CTRB1, CTSF, CTSW, CUL7, CWC25, CYS1, DAG1, DAGLB, DAND5, DAZAP1, DCAF7, DCP1A, DCPS, DDB2, DDRGK1, DDX19B, DDX27, DDX39A, DDX43, DDX46, DDX55, DEDD2, DEPDC7,
DFFA, DGCR8, DHPS, DHTKD1, DHX15, DHX34, DIO1, DIP2B, DIPK1B, DLGAP1, DLK2, DNA2, DNAJA2, DNAJA3, DNAJC28, DNAL1, DNASE1L1, DNASE2, DNM1L, DNMT1, DOT1L, DPEP3, DPF1, DPF2, DPM3,
DPP9, DPPA2, DPPA4, DPY19L4, DRG2, DSN1, DTX2, DUS3L, DUSP11, DYNLT2B, E4F1, ECH1, ECSCR, EDEM2, EDRF1, EEF1AKMT2, EFCAB9, EFHB, EFHD1, EIF2AK1, EIF2B1, EIF2B3, EIF2S2, EIF3A, EIF3C,
EIF3CL, EIF3G, EIF3L, EIF4A3, EIF4G1, EIF5A, ELAVL1, ELL, ELOF1, ELSPBP1, EML2, ENSA, ENTPD1, EP400, EPCAM, EPOR, EPRS1, ERICH5, ERVV-2, EXOC7, EXOSC10, F12, FAM117B, FAM153A, FAM167B,
FAM180B, FAM187B, FAM193A, FAM209B, FAM234A, FAM32A, FAM9A, FANCD2OS, FAU, FBLN2, FBXL18, FBXO17, FBXO24, FBXO27, FBXO31, FBXO47, FBXW9, FDPS, FEM1A, FIS1, FITM1, FKBP11, FKBP5, FKBP6, FKBPL,
FLJ25363, FLNA, FLNB, FLT3LG, FLYWCH1, FN3KRP, FNBP1, FOLR1, FOXJ2, FOXR1, FRAT1, FSD1, FUCA1, FUNDC1, FUT2, FUT5, FXR2, FXYD4, FZD9, FZR1, G6PC3, GABARAPL1, GABARAPL2, GABPB2, GADD45GIP1,
GALR2, GALR3, GAPDHS, GARIN1A, GARIN5B, GARRE1, GAST, GATAD2B, GCDH, GCM1, GCNA, GCNT2, GDF15, GDPD1, GEMIN2, GET3, GFUS, GGCX, GHDC, GIPC3, GLB1, GLOD4, GLOD5, GLRX2, GLT6D1,
GLTPD2, GLYCTK, GMFG, GNA11, GNB2, GOLGA3, GOT1L1, GPA33, GPATCH1, GPATCH8, GPCPD1, GPI, GPKOW, GPR4, GPRASP3, GPX4, GRAMD1C, GRIPAP1, GSG1, GSS, GTF2H4, GTF3C2, GTF3C5, GUK1, GZMM,
H2AZ2, H3-5, H4C13, HACD1, HAP1, HAPLN2, HAS3, HASPIN, HAT1, HAUS1, HAUS4, HAUS5, HAUS6, HAVCR1, HBA2, HBQ1, HBZ, HCRT, HDAC11, HDAC5, HDHD5, HEXB, HHAT, HHIPL2, HID1,
HIPK1, HIPK4, HLA-DRA, HLA-E, HMG20B, HMGCL, HNRNPL, HNRNPM, HORMAD1, HROB, HSPA9, HSPB1, HTR1D, HVCN1, HYAL1, HYKK, ICAM2, ID1, IFI35, IFNGR2, IFNL2, IFT46, IFT52, IFT54, IGDCC3,
IGLL1, IGSF10, IHO1, IL12RB1, IL27RA, IL2RA, IL31, IL34, IL3RA, ILF2, ILF3, IMMT, IMP3, ING5, INHBC, INO80C, INSL3, INTS5, IPO11, IPO5, IPPK, IQCE, IRGC, ISG15, ITGA3,
ITGAD, ITLN2, ITPA, ITPRIPL2, IZUMO4, JAK3, JMJD6, JSRP1, KANK1, KANK3, KARS1, KAT5, KAT8, KCNE1, KCNJ14, KCNMB3, KCTD17, KCTD4, KDELR2, KDELR3, KDM1A, KDM4C, KEAP1, KIAA2013, KIF22,
KIF27, KLC2, KLC3, KLHDC2, KLHDC4, KLHL12, KLHL15, KLK3, KLRG2, KMT5A, KPNA6, KRTAP5-3, KRTAP5-4, KRTAP5-8, KXD1, L1CAM, LAGE3, LAMC3, LAMTOR4, LAPTM4B, LARP1B, LARS1, LAS1L, LAT2, LDHC,
LDLRAD4, LENEP, LENG8, LETMD1, LGALS4, LIMK1, LINGO3, LIPH, LMBR1L, LMNB1, LMNB2, LOC100130932, LOC729020, LONP1, LPAR5, LRRC19, LRRC2, LRRC43, LSM11, LSM12, LSM2, LTK, LTO1, LUC7L3, LZTS1,
LZTS3, MAGT1, MAP1LC3A, MAP1LC3B, MAP3K5, MAPK1, MAPK15, MAPK8IP2, MAPK9, MAPRE1, MARS1, MASP2, MATK, MBD2, MBD3L1, MBLAC1, MBNL1, MCAT, MCEMP1, MCFD2, MCHR1, MCM4, MCM5, MDC1, MDH2,
MED16, MED18, MED25, MEIOB, METTL3, MEX3C, MFAP1, MFAP2, MFN1, MGAT4B, MIIP, MKRN1, MMP19, MOGS, MOK, MORC3, MORN3, MOSPD1, MPV17L, MRPL15, MRPL35, MRPL38, MRPL4, MRPL45, MRPL48,
MRPS17, MSH6, MSR1, MST1R, MSTO1, MTCH2, MTDH, MTERF4, MTIF2, MTMR12, MTMR14, MTMR3, MTRES1, MUC16, MVB12A, MVP, MYH14, MYL11, MYL6, MYO18B, MYO1C, MYO1F, MZT2B, NAA10, NAA16,
NAA35, NAA40, NAAA, NABP2, NACA, NAIP, NANOGNB, NANOS2, NAT16, NCAN, NCAPH, NCOR1, NCR3, NDE1, NDRG3, NDUFA11, NDUFA12, NDUFA3, NDUFAF1, NELFCD, NFATC2IP, NHSL3, NIBAN3, NICN1, NINL,
NIP7, NIPA1, NIPA2, NIPSNAP1, NKRF, NLRP12, NLRP2, NLRP4, NME1, NME1-NME2, NME2, NME4, NMNAT1, NMRK2, NODAL, NOL6, NOM1, NOP2, NOP58, NOS1, NOTCH3, NPEPPS, NPM1, NPRL3, NPW,
NQO1, NR1D1, NR1H2, NR1H3, NR1I3, NRM, NSD2, NSUN5, NSUN7, NT5M, NUCB1, NUDT1, NUP98, NUPR1, NWD1, NXNL1, OCEL1, OCLM, ODF2, OIP5, OPN1MW, OPN1MW2, OR10H1, OR2C1, ORAI1,
OSBPL9, OSCAR, OSCP1, OTUB1, P2RY8, P4HB, PABPC4, PAIP2, PALB2, PAN2, PCED1B, PCYOX1L, PDCD7, PDCL, PDE4C, PDE6A, PDF, PDLIM5, PDP2, PDPR, PEAR1, PEBP1, PEX14, PEX39, PEX6,
PFDN1, PGAM5, PGAP2, PGLS, PGPEP1, PGS1, PHACTR4, PHKA1, PHKG2, PHLDB3, PHLPP2, PHYH, PIGB, PIGH, PIGO, PIGU, PIK3R4, PIP5K1A, PKD1, PKN3, PLA2G10, PLA2G12B, PLA2G6, PLBD2, PLD2,
PLEKHA1, PLEKHH2, PLIN2, PLOD1, PLPPR3, PLSCR3, PLTP, PLXNA3, PMM1, PNKD, PNMA8B, PNN, PNPLA2, PODNL1, POLD3, POLR2D, POLR2E, POLR2G, POLR3B, POR, PPFIA1, PPIL2, PPIP5K1, PPM1G, PPP1CA,
PPP1R14A, PPP1R14D, PPP1R15A, PPP1R27, PPP2R3B, PPP2R5D, PRAM1, PRAMEF16, PRAMEF17, PRAMEF18, PRAMEF19, PRAMEF20, PRDX1, PRDX3, PREB, PRKCSH, PRMT1, PRMT5, PRODH2, PRPF3, PRPF8, PRPH2, PRPSAP1, PRPSAP2, PRR14L,
PRR23B, PRR30, PRRX2, PRSS57, PSKH1, PSMB2, PSMB4, PSMB5, PSMD12, PSMD4, PSMD9, PSME4, PSMG3, PTAR1, PTCD2, PTDSS2, PTGES3, PTP4A2, PTPMT1, PTPN11, PUM1, PUS7, PXN, PYCR2, QPRT,
R3HDM4, RAB13, RAB25, RAB39A, RAB3D, RAB6A, RAB8A, RABAC1, RAC1, RAD51, RAD54B, RAD54L, RAD9A, RAF1, RALGDS, RAPGEF1, RASA4, RBM12, RBM14, RBM14-RBM4, RBM33, RBM34, RBM5, RBM6, RBP7,
RCC1, RCC1L, RDH12, RDH13, REC8, RETN, RHBDF2, RHBDL2, RHEBL1, RHOV, RIMBP3, RIPOR1, RLF, RMDN2, RMND5B, RNASEH1, RND2, RNF111, RNF122, RNF125, RNF126, RNF168, RNF207, RNF216, RNF4,
RNF41, RNF43, RNF8, RNFT1, RP2, RPL10, RPL13, RPL18A, RPL24, RPL29, RPL3, RPL36, RPL41, RPL6, RPL7L1, RPLP0, RPP14, RPP40, RPS10, RPS10-NUDT3, RPS11, RPS24, RPS27, RPS3A, RPS6KB1,
RPS6KB2, RPS8, RPTOR, RRAS2, RRN3, RRP1, RS1, RSAD1, RSBN1L, RSRP1, RTF1, RTKN, RYR1, S100Z, SAC3D1, SAE1, SAG, SAR1B, SAXO5, SBF1, SBNO2, SCAND1, SCN2B, SDCBP2, SEC63,
SEMA4B, SENP5, SEPTIN4, SERPINF1, SERTAD1, SET, SFPQ, SGF29, SGSM3, SGTA, SH2B1, SHLD1, SHMT1, SHMT2, SIGLEC10, SIGLEC11, SIRT4, SIRT6, SKIC8, SLC10A3, SLC11A1, SLC16A11, SLC18B1, SLC19A3, SLC1A6,
SLC25A16, SLC25A20, SLC25A23, SLC25A25, SLC25A39, SLC28A3, SLC2A14, SLC2A5, SLC30A6, SLC33A1, SLC35E2A, SLC35E2B, SLC38A7, SLC39A3, SLC3A1, SLC44A2, SLC52A1, SLC52A3, SLC5A5, SLC6A16, SLC71A2, SLC7A7, SLIRP-OT1, SLX4, SMARCAD1,
SMG1, SMG8, SMG9, SMIM29, SMN1, SMN2, SMPDL3B, SMU1, SMURF1, SNAPC1, SNAPIN, SNF8, SNHG32, SNRNP35, SNRNP70, SNRPC, SNRPG, SNTB2, SNU13, SNUPN, SNX10, SNX29, SNX3, SNX4, SOAT1,
SOCS2, SPACA4, SPAG4, SPAST, SPC24, SPDYE2, SPDYE2B, SPEN, SPG11, SPIN1, SPINK2, SPMIP10, SPOP, SPOUT1, SPRED2, SPRYD4, SPTBN2, SRARP, SRP68, SRRM2, SRRT, SRSF3, SRSF7, SSC4D, ST3GAL2,
ST6GAL1, ST6GALNAC6, STAC3, STAG3L4, STAP2, STOX1, STRADA, STX3, SULT1A1, SUMO1, SUPT5H, SYAP1, SYCP3, SYNE2, SYNGR2, SYNPO2L, SYP, SYPL2, SYTL1, SZRD1, TAB1, TAC3, TACC1, TAF13, TAF1L,
TAF2, TAF6, TAFAZZIN, TARM1, TARS2, TATDN2, TBC1D10C, TBC1D12, TBC1D13, TBL2, TC2N, TCEA2, TCF25, TCHP, TECR, TEN1, TENT5B, TESMIN, TEX11, TEX44, TFPT, TGDS, THEM5, THEMIS2, THOP1,
TICAM1, TIGD7, TIMM29, TIPE2, TIPIN, TK1, TK2, TLE2, TLE5, TM2D1, TM4SF5, TMC5, TMC7, TMCO2, TMED2, TMED4, TMEM101, TMEM102, TMEM107, TMEM120B, TMEM167B, TMEM201, TMEM214, TMEM216, TMEM219,
TMEM221, TMEM235, TMEM39B, TMEM44, TMEM91, TMIGD2, TNFAIP8L2-SCNM1, TNFRSF17, TNFSF12-TNFSF13, TNFSF14, TNIP2, TNPO2, TOMM20, TOP3B, TOP6BL, TOR1B, TPST1, TPST2, TPTE, TRAF4, TRAP1, TRAPPC9, TRIAP1, TRIB3, TRIM28,
TRIM47, TRIM61, TRIM63, TRIR, TRIT1, TRNAU1AP, TROAP, TRPV1, TRPV2, TSPAN10, TSPAN15, TSPAN9, TSPO, TTC24, TUBA3D, TUBA3E, TULP1, TULP2, TUSC2, TXLNG, TXN2, TYK2, TYMS, UBA1, UBA7,
UBAP1, UBB, UBE2O, UBE3C, UBR5, UBR7, UBXN1, UBXN11, UBXN2B, UBXN6, UBXN7, UCK1, UFC1, UFSP2, UGCG, UGDH, UNG, UNKL, UPF1, UPK3A, UPK3B, UQCC1, UQCRC1, UQCRHL, USHBP1,
USP16, USP30, USP33, USP8, UTP11, UTP14A, UTP6, UTS2, VAT1, VDAC3, VHL, VHLL, VMA22, VMO1, VN1R1, VNN2, VPS33A, VPS4A, VPS51, VPS72, VSIG10, VSTM1, WARS1, WASF2, WDR13,
WDR43, WDR45, WDR47, WDR59, WDR70, WDR74, WDR76, WDR81, WDR93, WEE1, WIPI2, WWP2, XPO5, XYLB, YDJC, YJU2, YWHAG, YY1AP1, ZAN, ZBTB3, ZBTB35, ZBTB43, ZBTB46, ZBTB6, ZC3H4,
ZCCHC7, ZDHHC1, ZDHHC7, ZER1, ZFAT, ZFHX2, ZFP14, ZFP3, ZFP42, ZFYVE16, ZFYVE19, ZKSCAN5, ZMYND19, ZNF101, ZNF157, ZNF205, ZNF207, ZNF208, ZNF253, ZNF254, ZNF257, ZNF273, ZNF282, ZNF3, ZNF341,
ZNF350, ZNF394, ZNF408, ZNF492, ZNF497, ZNF526, ZNF551, ZNF555, ZNF562, ZNF57, ZNF570, ZNF575, ZNF586, ZNF605, ZNF611, ZNF619, ZNF625, ZNF627, ZNF629, ZNF638, ZNF688, ZNF695, ZNF708, ZNF766, ZNF77,
ZNF771, ZNF785, ZNF789, ZNF808, ZNF84, ZNF843, ZNF844, ZNF845, ZNF880, ZNF98, ZSCAN10
